Gene set: mushroom body development (GO:0016319)
Species: Drosophila melanogaster
Database: FlyEnrichr library GO Biological Process GeneRIF
Set type: genes linked to the term through PubMed papers that mention both

Genes (15):
Arc1 chinmo EcR ey G9a gkt Gug Imp Moe Mvl Poxn Prosap Syp trr Ubqn
